Curated Gene Ontology annotations of one organism
Evidence codes: EXP inferred from experiment

DNA polymerase activity (molecular function, GO:0034061)
- gp62 (DNA-directed DNA polymerase): enables, EXP PMID:34522950

Organism: Pseudomonas phage M6
